Organism: Schizosaccharomyces pombe
Source: Gene Ontology annotations
Aspect: biological process
Evidence codes: IBA biological aspect of ancestor; IMP mutant phenotype

Genes annotated directly (1):
- atg11 (autophagy associated protein kinase regulator Atg11): involved in, IMP PMID:11270572

Genes annotated directly: involved in, IBA (4):
- atg5 (autophagy-associated protein Atg5)
- atg6 (beclin family protein)
- atg7 (activating enzyme Atg7p)
- atg8 (autophagy-associated protein Atg8)

Further genes annotated to more specific terms (2):
igo1 ppk18

GO term: cellular response to nitrogen starvation
Any process that results in a change in state or activity of a cell (in terms of movement, secretion, enzyme production, gene expression, etc.) as a result of deprivation of nitrogen.
Identifier: GO:0006995
Parent terms: is a cellular response to starvation; is a cellular response to nitrogen levels
Child terms with annotated genes: positive regulation of G2/M transition of mitotic cell cycle involved in cellular response to nitrogen starvation (2)
